HMGB2 (Homo sapiens): relations recorded in MSigDB transcription factor motif sets

HMGB2 has its expression controlled by DDIT3; FOXO4; PDX1; POU2F1; RXRA; TEAD1; YY1.